Organism: Schizosaccharomyces pombe
Source: Gene Ontology annotations
Aspect: biological process
Evidence codes: IMP mutant phenotype

Genes annotated directly (1):
- ark1 (aurora kinase): involved in, IMP PMID:21920317

GO term: regulation of spindle attachment to meiosis I kinetochore
Any process that modulates the frequency, rate or extent of attachment of spindle microtubules to kinetochore involved in homologous chromosome segregation.
Identifier: GO:1904967
Synonyms: regulation of attachment of spindle microtubules to kinetochore involved in homologous chromosome segregation; regulation of attachment of spindle microtubules to kinetochore involved in meiosis I; regulation of monopolar attachment; regulation of sister kinetochore mono-orientation
Parent terms: is a regulation of attachment of spindle microtubules to kinetochore; is a repair of kinetochore microtubule attachment defect; is a meiotic cell cycle process; is a regulation of reproductive process; part of meiotic metaphase I homologous chromosome alignment
Regulates: regulates spindle attachment to meiosis I kinetochore
